Drugs and their targets in the Therapeutic Target Database (DSigDB)
Organism: Homo sapiens

16beta-cyano-estradiol: inhibitor of HSD17B1
Phenol, 3,3'-(1,3,4-thiadiazole-2,5-diyl)bis-: inhibitor of HSD17B1
SureCN12379675: inhibitor of HSD17B1
SureCN1180532: inhibitor of HSD17B1
3-(2-naphthyl)phenol: inhibitor of HSD17B1
CHEMBL261427: inhibitor of HSD17B1
CHEMBL193726: inhibitor of HSD17B1
BVT-2733: inhibitor of HSD17B1
16-(pyridin-3-yl)methyl-estradiol: inhibitor of HSD17B1
7-Hydroxyflavone: inhibitor of HSD17B1, AKR1B1, CYP19A1
Androstanolone: inhibitor of HSD17B1, AR
SureCN1181184: inhibitor of HSD17B1, CYP3A4
SureCN1180467: inhibitor of HSD17B1, CYP3A4
CHEMBL570117: inhibitor of HSD17B1, CYP3A4
CHEMBL570596: inhibitor of HSD17B1, CYP3A4, CYP2D6
CHEMBL577338: inhibitor of HSD17B1, CYP3A4, CYP2D6
CHEMBL569862: inhibitor of HSD17B1, CYP3A4, CYP2D6
Androstanedione: inhibitor of HSD17B1, HSD3B1, HSD3B2
Prasterona: inhibitor of HSD17B1, HSD3B1, HSD3B2
3R-HYDROXYDECANOYL-COENZYME A: inhibitor of HSD17B4
4-Methylbenzoic acid: inhibitor of HSD3B1, HSD3B2
EQUILENIN: inhibitor of HSD3B1, HSD3B2
Epostanum [Latin]: inhibitor of HSD3B1, HSD3B2
4-(2-methoxyethoxy)-6-methylpyrimidin-2-amine: inhibitor of HSP90AA1
IPI 504: inhibitor of HSP90AA1; drug s of HSP90AA1
9-BUTYL-8-(3-METHOXYBENZYL)-9H-PURIN-6-AMINE: inhibitor of HSP90AA1
STA 9090: inhibitor of HSP90AA1; drug s of HSP90AA1
9-BUTYL-8-(4-METHOXYBENZYL)-9H-PURIN-6-AMINE: inhibitor of HSP90AA1
8-BENZO[1,3]DIOXOL-,5-YLMETHYL-9-BUTYL-9H-: inhibitor of HSP90AA1
Tanespimycin: inhibitor of HSP90AA1, ERBB2; drug s of HSP90AA1
AT13387: inhibitor of HSP90AA1; drug s of HSP90AA1
Zearalanone: inhibitor of HSP90AA1
Alvespimycin hydrochloride: inhibitor of HSP90AA1; drug s of HSP90AA1
Toxoflavin: inhibitor of HSP90AA1
VER-49009: inhibitor of HSP90AA1
SNX-5422: inhibitor of HSP90AA1; drug s of HSP90AA1
AC1O8F8Y: inhibitor of HSP90AA1
2qf6: inhibitor of HSP90AA1
3eko: inhibitor of HSP90AA1
Rhein: inhibitor of HSP90AA1
